hereditary nonpolyposis colorectal cancer type 5
Rattus norvegicus, Rat Genome Database disease ontology annotations

A Lynch syndrome that has material basis in heterozygous mutation in the MSH6 gene on chromosome 2p16.

Identifier: DOID:0070272
Synonyms: hereditary nonpolyposis colon cancer type 5; HNPCC5; Lynch syndrome 5
Parent terms: is a Lynch syndrome
Evidence codes: IMP mutant phenotype; ISO sequence orthology

Genes annotated directly (3):
- Msh6 (mutS homolog 6): IMP PMID:18417481; ISO from CTD; ISO from OMIM; 2 more
- Ryr1 (ryanodine receptor 1): ISO from ClinVar PMID:11709545
- Msh6<m1Hubr>: IMP PMID:18417481
